ZNF33B (zinc finger protein 33B)
Homo sapiens, DoRothEA, low-confidence levels D and E

Confidence scale: A (highest, curated) to E (lowest, predicted from motifs or co-expression)

Confidence E, positive mode of regulation (481):
ABCA5 ABHD18 ABRAXAS1 ABTB1 ACAD10 ACADSB ACP6 ACSM1 ACSM3 ADGRA3 ADHFE1 ADPRHL1 AGBL5 AK3 AK9 AKAP9 ALDH5A1 ALG10B ANAPC16 ANAPC4 ANAPC5 ANKAR ANKFY1 ANKMY1 ANKMY2
ANKRA2 ANKRD49 ANKRD6 ANKZF1 ANXA9 AP4M1 ARFGAP2 ARHGAP12 ARHGDIA ARPIN ARSD ARV1 ATF7IP ATOSA ATP8A1 ATXN7L1 ATXN7L3B AUH B3GALT2 BAG3 BBS2 BCKDHB BCL2L11 BCLAF3 BICRAL
BKGD BMF BPTF BRD8 BTBD8 BTC BTD C11orf71 C14orf93 C22orf39 C2CD5 C2orf15 C2orf68 C9orf85 CABLES1 CARF CASD1 CASP6 CBR4 CC2D2A CCDC110 CCDC112 CCDC121 CCDC122 CCDC191
CCDC28A CCDC66 CCDC77 CCL28 CCNDBP1 CCNG1 CDAN1 CDCA7L CDK19 CDNF CENPC CEP120 CEP43 CFAP44 CFAP68 CIRSR CIZ1 CLNS1A CNNM3 CNOT7 CNTRL COA5 COL4A4 COQ7 COQ8A
COX11 CPLANE2 CRBN CREBL2 CSNK2A2 CTDSPL CUL7 CYB5R5 DBT DCAF11 DCAF16 DFFB DIS3L DMAC2L DPH5 DPY19L4 EBAG9 ECHDC1 EFCAB7 EIF2A EIF2D EIF2S3 EIF3E EIF3L EIF4B
EIF4E3 ELP2 EPB41L5 EPHX2 ERCC6 ERI2 ERMAP ETAA1 ETFBKMT EXD2 EYS FAABTP FAM111A FAM117B FAM13C FAM149B1 FAM161A FAM20C FAM217B FANCF FANCL FAXDC2 FBXL20 FBXL4 FBXO25
FBXO8 FMC1 FMO4 FMO5 FMR1 FNTA FOSL1 FPGT FUZ FXR1 GAS2 GCNT2 GGA2 GGNBP2 GHDC GIPC2 GLCCI1 GPALPP1 GPBP1L1 GPD1L GPR3 GRAMD1C GSAP GSTA4 GTF2IRD2
GTPBP10 HAUS4 HEATR5B HELQ HEMK2 HEXA HEXIM2 HMGN3 HOMER2 HYKK ICE2 IFT70B IFT74 IFT80 IGBP1 IKZF5 IL20RA ING3 ING4 ING5 IRAK1BP1 ITFG2 KAT6B KBTBD3 KCTD7
KIAA0319L KIAA1328 KIAA1671 KIZ KLC4 KLHDC1 KLHDC2 KMT5B KRIT1 KRT10-AS1 L3MBTL1 LCMT1 LDAF1 LDAH LETMD1 LIAS LIN9 LLGL2 LRIG3 LRRC37B LSM14B LTA4H LYPLAL1 MAP2K5 MAPKAPK2
MARCHF8 MARF1 MAT2B MBTD1 MCEE MCM7 MCM9 MED23 MED28 METAP1 METTL25 METTL25B MFSD8 MGME1 MICU2 MIMS2 MINDY1 MKRN1 MKS1 MLLT10 MOB3B MPHOSPH8 MRI1 MRPL45 MRPS27
MRS2 MTA3 MTERF4 MTRF1 MTRFR MTX3 N4BP2L2 NAPEPLD NCOA2 NDRG2 NDUFAF6 NHLRC3 NIPAL2 NOA1 NR3C2 NRDE2 NSMCE4A NT5DC1 NUDT13 NUDT7 NUMA1 NUP43 NWD1 OARD1 OFD1
ORC2 ORC4 OSGEPL1 PABIR2 PAIP2B PATJ PATZ1 PCBD2 PCBP2 PCMTD1 PCMTD2 PEX2 PFN1 PHF3 PHF7 PHOSPHO2 PIGB PIGO PIGP PIGV PIK3IP1 PMPCB PMS1 PNPLA7 POLI
POLL POMP PPP1R21 PPP1R3E PRICKLE4 PRIM1 PRIMPOL PSIP1 PSTK PTCH1 PTER PTGR2 PTPN4 PUM2 PWWP2A RAB40B RAD50 RAG1 RALGPS1 RAVER2 RBL1 RBM41 RBM4B RCBTB1 RCOR3
REPS1 RIC3 RMND5A RNASEL RNF170 RNF43 RPS6KA6 RPUSD4 RSPH3 RSRP1 RTTN RUFY2 SCAI SCAND3 SCYL3 SEPSECS SETD6 SETDB2 SETMAR SH3YL1 SIRT5 SKIC3 SLC12A6 SLC25A40 SLC35A1
SLC35D2 SLC40A1 SLC41A3 SLC66A3 SMARCA2 SMARCC2 SMYD2 SNAPC3 SNHG28 SNX15 SPEF2 SPIN3 SPMIP4 SPPL3 SRD5A1 SRSF6 SRSF8 SSH3 STX7 SWT1 SYF2 SYNJ2BP TASOR TATDN1 TBC1D4
TCEA3 TCEANC TCHP TDRD3 TDRKH TEAD4 TESK2 TFAP4 THAP6 THG1L TIA1 TIGD2 TMED4 TMEM116 TMEM139 TMEM150C TMEM18 TMEM209 TMEM220 TMEM25 TMEM80 TMPO TOM1L1 TPGS2 TRIM2
TRIQK TRMT10A TRMT2B TSC1 TTC14 TTC17 TTC31 TTF1 TUBB4B TUBD1 TXNDC16 UBE4B ULK2 UMAD1 UPF3A USF3 USP16 USP30 VPS36 VPS41 VPS50 VSIG10 WASHC2C WDR27 WDR31
WDR48 WDSUB1 XPC YIPF4 YPEL1 YPEL3 ZBED11 ZBTB14 ZBTB26 ZBTB3 ZBTB44 ZC2HC1A ZCWPW1 ZDHHC23 ZDHHC6 ZFAND1 ZFP14 ZFP2 ZFP62 ZFYVE26 ZNF12 ZNF16 ZNF174 ZNF180 ZNF19
ZNF248 ZNF253 ZNF277 ZNF280D ZNF302 ZNF33A ZNF345 ZNF41 ZNF425 ZNF429 ZNF514 ZNF525 ZNF540 ZNF552 ZNF585A ZNF594 ZNF606 ZNF664 ZNF681 ZNF69 ZNF701 ZNF717 ZNF737 ZNF740 ZNF776
ZNF780A ZNF816 ZNF839 ZNF84 ZNF846 ZNHIT3
